# GABA A receptor activation

Organism: Homo sapiens
Source: Harmonizome dataset Reactome Pathways 2014
Set type: pathway

Genes (13):
ARHGEF9, GABRA1, GABRA2, GABRA3, GABRA4, GABRA5, GABRA6, GABRB1, GABRB2, GABRB3, GABRG2, GABRG3, GABRQ

Link: http://www.reactome.org/PathwayBrowser/#/R-HSA-977441
